Organism: Caenorhabditis elegans
Source: Gene Ontology annotations
Aspect: molecular function
Further genes annotated only to more specific terms: 317
Evidence codes: IBA biological aspect of ancestor; IDA direct assay; IEA electronic annotation; IPI physical interaction; ISS sequence or structural similarity; TAS traceable author statement

Genes annotated directly (56):
- aha-1 (Aryl hydrocarbon receptor nuclear translocator homolog): contributes to, IDA PMID:17628356
- aptf-3 (Transcription factor AP-2 C-terminal domain-containing protein): enables, ISS
- aptf-4 (Transcription factor aptf-4): enables, ISS
- bro-1 (Core-binding factor subunit beta homolog bro-1): contributes to, IBA
- ceh-16 (Homeobox protein engrailed-like ceh-16): enables, IDA PMID:19607822
- ceh-22 (Homeobox domain-containing protein;Homeobox protein ceh-22): enables, IDA PMID:11783006; IDA PMID:7925019
- ceh-34 (Homeobox protein ceh-34): enables, IDA PMID:20335356; IDA (has input egl-1) PMID:20713707
- cep-1 (Transcription factor cep-1): enables, IDA PMID:15242600
- ces-1 (C2H2-type domain-containing protein): enables, IDA PMID:10518212
- cfi-1 (AT-rich interactive domain-containing protein cfi-1): enables, IDA PMID:11959845
- che-1 (C2H2-type domain-containing protein;Transcription factor che-1): enables, IDA PMID:19189954
- cky-1 (PAS domain-containing protein cky-1): contributes to, IDA PMID:17628356
- cps-6 (Endonuclease G, mitochondrial): enables, IDA PMID:22223640
- daf-12 (Nuclear hormone receptor HR3;Nuclear hormone receptor family member daf-12): enables, IDA PMID:15375261; IDA PMID:15611047; IEA
- dpy-27 (Chromosome condensation protein dpy-27): enables, IDA PMID:17293863
- egl-38 (Paired box protein 5 homolog): enables, IDA PMID:15923112
- fax-1 (Nuclear hormone receptor family member fax-1): enables, IDA PMID:18179707; IEA
- fkh-6 (Forkhead transcription factor fkh-6): enables, IDA PMID:20553900; IEA
- flh-1 (FLYWCH transcription factor 1): enables, IPI with lin-4 PMID:18794349; IBA; IEA
- flh-2 (FLYWCH transcription factor 2): enables, IDA PMID:18794349; IBA; IEA
- fos-1 (Transcription factor fos-1): enables, IDA PMID:17942488
- grh-1 (GRHL1/CP2 C-terminal domain-containing protein;Grainyhead-like protein 1 homolog;Grh/CP2 DB domain-containing protein): enables, IDA PMID:12888489
- hlh-14 (Helix-loop-helix protein 14): enables, ISS PMID:14627726
- hlh-2 (Helix-loop-helix protein hlh-2): enables, IDA PMID:11076762; IDA PMID:12874127; IDA PMID:14660442; IDA PMID:17215301; 1 more
- hlh-3 (Helix-loop-helix protein 3): enables, IDA PMID:12874127
- jun-1 (BZIP domain-containing protein;Transcription factor jun-1): enables, IDA PMID:17942488
- lag-1 (Suppressor of hairless protein homolog): enables, IDA PMID:16530045; IDA PMID:17215301; IDA PMID:18381292; IDA PMID:32196486; 1 more
- let-381 (Forkhead box protein F): enables, IDA (has input ceh-34) PMID:20335356; IEA
- lin-1 (ETS domain-containing protein): enables, IDA PMID:15342509; IEA
- lin-29 (C2H2-type domain-containing protein;Zinc finger transcription factor lin-29): enables, IDA PMID:25905672
- lin-31 (Protein lin-31): enables, IDA PMID:16782085; IEA
- lin-32 (Protein lin-32): enables, IDA PMID:11076762
- lin-39 (Homeobox protein lin-39): enables, IDA PMID:16782085
- mdl-1 (Mad-like protein 1): contributes to, IDA PMID:9764821
- med-1 (GATA-type domain-containing protein): enables, IDA PMID:19095651; IEA
- mef-2 (MEF2 transcription factor homolog): enables, IDA PMID:10882527; IDA PMID:17170704
- mxl-1 (Max-like protein 1): contributes to, IDA PMID:9764821
- nfi-1 (Nuclear factor I family protein): enables, IDA PMID:16242019
- nhr-6 (Nuclear hormone receptor family member nhr-6): enables, IDA PMID:20506374; IEA
- nhr-67 (Nuclear hormone receptor family member nhr-67): enables, IDA PMID:18179707; IEA
- nob-1 (Homeobox protein nob-1): enables, IDA PMID:16824957
- nsy-7 (Transcription factor nsy-7): enables, IDA PMID:19204119
- pha-4 (Defective pharyngeal development protein 4): enables, IDA PMID:14738885; IDA PMID:20530643; IDA PMID:9584117; IEA
- plp-1 (Transcriptional activator plp-1): enables, IDA PMID:19084000
- pop-1 (Protein pop-1): enables, IDA PMID:19261701
- rnt-1 (Runt-related transcription factor rnt-1): enables, IDA (part of core-binding factor complex; has input bro-1) PMID:17933794
- sdc-3 (Zinc finger protein sdc-3): enables, IDA PMID:17293863
- sel-7 (Putative transcription factor sel-7): enables, IDA PMID:19500563
- skn-1 (BZIP domain-containing protein;Protein skinhead-1): enables, IDA PMID:9303538; IDA PMID:9628487
- sox-3 (Transcription factor sox-3): enables, ISS
- sta-1 (Signal transducer and activator of transcription 1): enables, IDA PMID:16873887
- tbx-35 (T-box transcription factor tbx-35): enables, IDA PMID:19605496
- tra-1 (Sex-determining transformer protein 1): enables, IDA PMID:8367286
- unc-30 (Homeobox domain-containing protein;Homeobox protein unc-30): enables, IDA PMID:10414952
- unc-86 (Transcription factor unc-86): enables, IDA PMID:18056429
- vab-15 (Homeobox protein vab-15): enables, TAS PMID:11333230

Genes annotated directly: enables, IEA (317):
nhr-189 nhr-210 nhr-142 nhr-78 nhr-40 nhr-53 nhr-120 nhr-213 nhr-88 nhr-175 nhr-257 nhr-255 nhr-198 nhr-131 nhr-161 nhr-177 nhr-58 dmd-7 fkh-10 nhr-81 nhr-111 nhr-66 nhr-122 nhr-18 lin-40
nhr-248 nhr-92 nhr-188 F19F10.1 nhr-202 nhr-135 nhr-187 nhr-228 nhr-232 nhr-69 nhr-127 nhr-74 nhr-108 nhr-12 nhr-245 nhr-261 nhr-180 nhr-217 nhr-50 nhr-264 nhr-157 nhr-119 nhr-84 nhr-156 nhr-165
nhr-104 nhr-1 rcor-1 nhr-229 nhr-193 ets-5 atf-8 nhr-256 nhr-91 nhr-285 nhr-242 nhr-239 nhr-179 nhr-4 nhr-145 elt-3 nhr-268 dmd-6 nhr-32 nhr-149 nhr-130 ceh-13 nhr-260 ets-9 nhr-73
nhr-125 nhr-101 elt-2 med-2 nhr-195 nhr-95 nhr-64 nhr-96 nhr-65 nhr-271 nhr-226 egl-27 nhr-5 nhr-51 F21D5.4 fkh-3 nhr-55 nhr-57 zip-5 nhr-197 Y53C10A.15 dmd-9 ets-7 nhr-62 nhr-70
nhr-221 nhr-109 elt-7 nhr-274 nhr-275 nhr-190 svh-5 nhr-36 nhr-34 nhr-252 nhr-196 nhr-237 nhr-124 nhr-27 nhr-31 fkh-2 nhr-254 nhr-118 unc-130 nhr-106 nhr-115 nhr-39 nhr-154 nhr-166 nhr-102
nhr-2 nhr-93 nhr-45 nhr-52 nhr-15 nhr-98 nhr-140 nhr-38 nhr-134 fkh-5 nhr-97 nhr-89 pes-1 nhr-162 nhr-141 nhr-170 dmd-3 nhr-16 nhr-270 nhr-238 C52B9.19 fkh-9 nhr-231 ets-4 nhr-186
dpr-1 nhr-19 K04C1.3 fkh-7 nhr-169 nhr-116 nhr-3 nhr-8 nhr-243 nhr-121 nhr-176 mab-23 nhr-123 nhr-11 nhr-48 nhr-100 nhr-61 nhr-44 nhr-41 nhr-146 nhr-79 zip-7 nhr-164 nhr-9 fkh-8
nhr-172 nhr-171 nhr-211 elt-6 nhr-158 nhr-7 nhr-227 nhr-173 daf-16 nhr-147 nhr-283 nhr-272 nhr-99 nhr-128 nhr-225 nhr-136 nhr-47 nhr-80 nhr-233 hizr-1 sex-1 nhr-28 nhr-155 nhr-132 nhr-223
nhr-94 elf-1 dmd-4 nhr-22 nhr-262 nhr-209 nhr-14 nhr-139 nhr-269 odr-7 nhr-56 nhr-247 dmd-8 nhr-181 nhr-10 nhr-286 nhr-174 nhr-222 egl-18 dmd-5 nhr-230 nhr-277 hsf-1 nhr-206 nhr-201
nhr-276 nhr-205 nhr-159 nhr-35 nhr-71 nhr-153 nhr-241 nhr-218 nhr-85 mab-3 nhr-63 nhr-23 nhr-17 nhr-178 nhr-267 nhr-77 nhr-207 nhr-214 nhr-54 nhr-163 nhr-150 nhr-68 nhr-148 ets-8 nhr-43
nhr-76 nhr-26 nhr-20 nhr-258 nhr-112 nhr-192 nhr-216 nhr-13 nhr-183 nhr-72 nhr-273 nhr-137 nhr-21 nhr-185 nhr-138 nhr-199 nhr-219 nhr-291 nhr-59 nhr-236 nhr-25 lonp-1 fkh-4 nhr-251 nhr-253
dmd-10 nhr-281 nhr-90 nhr-182 nhr-234 nhr-103 nhr-113 end-3 nhr-49 nhr-203 nhr-212 elt-1 nhr-167 nhr-133 nhr-110 nhr-184 nhr-152 nhr-126 nhr-290 nhr-265 unc-55 C34B4.2 nhr-87 B0310.2 nhr-143
nhr-168 nhr-30 nhr-204 nhr-208 elt-4 nhr-86 nhr-82 ast-1 end-1 spr-1 nhr-46 nhr-42 T27A8.2 nhr-114 nhr-129 nhr-37 nhr-60

Genes annotated directly: enables, IBA (24):
C04F5.9, ztf-29, snpc-1.4, ztf-1, H16D19.3, jmjd-4, btbz-2, M03D4.4, ham-2, myrf-2, snpc-1.3, pzf-1, snpc-1.2, K04C2.2, flh-3, myrf-1, ztf-28, F56D1.1, ztf-25, snpc-1.1, T07D10.3, C41D11.3, lsy-27, sdc-1

Complexes and other annotated entities (1):
- CSL-Notch-Mastermind transcription factor complex: enables, IPI PMID:16530045

GO term: sequence-specific DNA binding
Binding to DNA of a specific nucleotide composition, e.g. GC-rich DNA binding, or with a specific sequence motif or type of DNA e.g. promotor binding or rDNA binding.
Identifier: GO:0043565
Synonyms: sequence specific DNA binding
Parent terms: is a DNA binding
Child terms with annotated genes: telomeric repeat DNA binding (19); sequence-specific single stranded DNA binding (8); sequence-specific double-stranded DNA binding (550)
